Disease: Nervous System Malformations
Species: Homo sapiens
Database: Comparative Toxicogenomics Database
Identifier: MESH:D009421

Marker or mechanism genes (11):
- ACTB (actin beta): PMID 22366783
- ACTG1 (actin gamma 1): PMID 22366783
- CRBN (cereblon): PMID 27751757
- FGD1 (FYVE, RhoGEF and PH domain containing 1): PMID 11093277
- HOXA1 (homeobox A1): PMID 10529420
- HOXB1 (homeobox B1): PMID 10529420
- L2HGDH (L-2-hydroxyglutarate dehydrogenase): PMID 15385440
- PAX3 (paired box 3): PMID 7556916
- PAX6 (paired box 6): PMID 19329571
- SPRED1 (sprouty related EVH1 domain containing 1): PMID 17704776
- TRP73: PMID 24190996
